Organism: Mus musculus
Source: Gene Ontology annotations
Aspect: biological process
Evidence codes: IBA biological aspect of ancestor; IDA direct assay; IEA electronic annotation; IMP mutant phenotype; ISO sequence orthology; ISS sequence or structural similarity

Genes annotated directly (7):
- Adcy10 (adenylate cyclase 10): involved in, ISO
- Slc25a23 (solute carrier family 25 (mitochondrial carrier; phosphate carrier), member 23): involved in, ISS; IBA; IEA; ISO
- Slc25a24 (solute carrier family 25 (mitochondrial carrier, phosphate carrier), member 24): involved in, ISS; IBA; IEA; ISO
- Slc25a31 (solute carrier family 25 (mitochondrial carrier; adenine nucleotide translocator), member 31): involved in, IEA; IBA
- Slc25a4 (solute carrier family 25 (mitochondrial carrier, adenine nucleotide translocator), member 4): involved in, IDA PMID:31341297; IMP PMID:31618756; IEA; IBA; 1 more
- Slc25a41 (solute carrier family 25, member 41): involved in, IMP PMID:18928449; IBA
- Slc25a5 (solute carrier family 25 (mitochondrial carrier, adenine nucleotide translocator), member 5): involved in, IDA PMID:31341297; IMP PMID:31618756; IEA; IBA

GO term: mitochondrial ATP transmembrane transport
The process in which ATP is transported across a mitochondrial membrane, into or out of the mitochondrion.
Identifier: GO:1990544
Parent terms: is a ATP transport; is a purine-containing compound transmembrane transport; is a nucleotide transmembrane transport
